# musculoskeletal system disease

Organism: Homo sapiens
Source: Harmonizome dataset DISEASES Text-mining Gene-Disease Association Evidence Scores
Set type: disease
Association: gene-disease associations from automated text-mining of biomedical literature
Measurement: association by text-mining

A disease of anatomical entity that occurs in the muscular and/or skeletal system. (Human Disease Ontology, DOID_17)

Genes (1646):
DMD, PTH, BGLAP, ALPL, ALPP, ALPG, TNFRSF1B, TNF, CRP, IL1B, ACAN, CD4, TNFRSF11B, CALCA, MRAP, MMP3, MMP13, IL6, COL1A2, COMP, RUNX2, IL1RN, SMN2, CD79A, CTSK,
DAG1, COL1A1, SMN1, SOST, PHB2, FGFR3, MMP1, TNFSF11, IGF1, VDR, PMP22, ACP3, DMPK, TGFB1, DYSF, PTGS2, COL2A1, ESR1, BMP2, FGF23, FGFR2, ADAMTS5, LAMA2, ALB, TNFSF13B,
BCKDHA, MPZ, MTM1, MUSK, UTRN, ADAMTS4, IL1A, PTPN22, MSTN, IL17A, EMD, RYR1, HLA-DRB1, SOX9, PADI4, LRP5, CAPN3, PIK3C2A, GJB1, HLA-C, SGCA, POMC, MBNL1, ADAMTS3, PRTN3,
IL10, GNE, APOH, CNBP, FKTN, TIMP1, FN1, PABPN1, LMNA, NFATC1, FOXP3, CCL2, IL2, COL3A1, SP7, FBXO32, ICAM1, TRIM21, EXT1, MMP9, CTLA4, IRF5, STAT4, TNFRSF1A, SPP1,
EXT2, FKRP, HLA-A, CD68, DKK1, COL6A1, SNRNP70, TTN, FBN1, TAC1, MYOD1, IL6R, SCN4A, CAV3, NEB, B2M, HSPD1, SGCD, LEP, INS, CLCN1, IL4, DNM2, CD40LG, GDF5,
SGCG, PHEX, NAIP, MMP2, DNAH8, CD19, HLA-B, C4A, HLA-DRB4, MB, CYP27B1, VCAM1, TLR4, MEFV, COL10A1, JUN, FOS, CD80, NOTCH1, SOD2, FCGR2A, VCP, TLR9, IL2RA, LYZ,
SELE, CD40, PTHLH, MATN3, FTH1, BMP7, IBSP, ACVR1, CACNA1S, CR1, GAA, SAA1, HGD, CLCN7, F8, RO60, NOG, AKT1, SLC26A2, TLR7, MPO, CTSS, MYOT, CCL3, IL18,
FTL, HLA-DRB5, TNFAIP3, MSX2, TLR2, MYOG, MGAM, FGF2, FCGR2B, F3, C3, CASP3, FGF1, CELF1, CD44, CYCS, TNXB, CD69, TNXA, CACNA1A, CSF2, ACHE, DCN, CXCL8, ACTA1,
CD86, CRTAP, SELENON, HLA-DQB3, TRAF1, ITGAM, ANKH, TCIRG1, KCNA1, HMGB1, GDAP1, ACE, IFNA1, POMT1, TRAF6, P3H1, COL9A2, NPS, VWF, NFKBIA, CCN2, ATP12A, ATP4A, ERAP1, BMP4,
PRG4, CALCR, TPM2, HLA-DQA1, POMGNT1, IHH, COL5A1, MIF, ANXA5, SYK, MTMR2, TNFRSF11A, CAMP, NR3C1, CXCL10, BGN, F2, CCR5, TPM1, CHRNA1, AR, SQSTM1, CAT, STAT3, CA2,
PLG, MAPK14, ASPN, SLC2A9, ESR2, HARS1, TRIAP1, NLRP3, CD5, DUX4L6, COL6A2, HPR, KL, FRZB, GK, RAPSN, CHI3L1, C5AR1, FGFR1, NFAT5, IVD, IL15, ASPSCR1, CRYAB, COL6A3,
HP, PLA2G1B, FASLG, STAT1, MEPE, TWIST1, BLK, PTGS1, MFN2, CASR, KNTC1, CHRNE, CTSB, SULT2A1, CXCL12, GPX1, GPX4, PTGES, ANO5, IGFBP3, GPX5, CD34, SGCB, OSM, CENPB,
PPARG, MRPL49, GOT2, LTF, TSPO, TF, MMP14, GPI, EGR2, CD27, GOT1, AMPD1, CXCR3, IGHMBP2, GLB1, HLA-DPB1, H2AC20, H2AC18, H2AC19, SRC, GUSB, POMT2, FMOD, FCRL3, HPRT1,
CMC1, MATN1, VEGFA, PTPN12, DHODH, KNG1, SAA2, DOK7, COL9A1, S100A8, DUX4L8, CCR6, GNRH1, PTPRD, MYH6, CARD17P, HSPG2, BCHE, PTPN11, NCAM1, SMUG1, LAX1, COL9A3, PTH1R, C1S,
CCR1, TOP1, GLI3, TIMP2, HBA2, LOX, LTA, PRL, CRH, SLC51A, FLG, TRIM47, JAK2, SPARC, OSTM1, SIK1, MMP8, CASQ1, CD276, SLCO1B1, PDCD1, S100A9, GC, HMGCR, BANK1,
TPM3, ALOX5, IL32, HSPA4, CKM, B3GAT1, C1R, COL5A2, PPIB, SMAD3, ITGAL, SHBG, CREG1, TRPV4, ELANE, CFP, NGF, CCR2, MAPK8, NOS2, LAMP2, ATP2A1, PRF1, HLA-E, CD163,
SNRPD1, SEBOX, CP, MYD88, PFKM, MYF5, SIX5, TLR3, FKBP10, GNAS, FCGR1A, FCGR3A, GARS1, CSF1R, NDUFB8, MTHFR, TNC, TRAC, SSPN, FCGR3B, HSPB8, DECR1, LRP6, TNIP1, APOA1,
LEMD3, RPS19, PYGM, CCL21, CXCL13, COL11A2, COL11A2P1, CDR1, SLC22A12, THBD, ENPP1, PLOD1, TGFB2, PLEC, TGFB3, CXCR5, NCF1, NOD2, CCN6, MARK3, AGER, TNNI2, SERPINC1, FBLL1, DLL3,
YIPF1, SLC34A3, CTSG, PSTPIP1, SERPINH1, FST, IL23R, TBX21, MYH7, PYGB, MGP, SELL, PYGL, S100A12, CCL5, FIG4, NELL1, CSF1, SMAD2, CCL20, IFITM5, IL22, RETN, CXCL9, AARS1,
IFNG, PCNA, CSN1S1, TGFBR1, TP53, MTOR, PRX, NAMPT, CAST, NELFCD, APOC2, EMP1, TRPV1, CTSL, LCK, FRG1, UMOD, CXCL1, CASQ2, TNNT3, MGAT4C, BAX, WNT3A, DCSTAMP, PROS1,
SRY, MIR146A, TREX1, CD55, CD22, CS, FDPS, ITGA4, NPY, TFRC, NT5C, CILP, CASP8, PLAU, EDNRA, HNRNPC, CALR, CD38, SLC22A4, BMP6, APPL1, PADI2, MYH3, NEFL, LAMB2,
GAPDH, COIL, TRIM32, JAK3, GHRL, PLOD2, HNRNPDL, VCAN, FBN2, SPTA1, SELP, BEST1, CST7, MBNL2, NPR2, ADAM17, PRRC2A, TBX1, COL6A4P1, NCOA1, HAPLN1, SST, SNRPA, CTSD, SRMS,
SBF2, TGFBR2, ITGA7, PEPD, ATP6V0A2, IGLV7-43, GBA1, IDO1, NCF1C, SOCS3, IL1R1, VIP, CALM1, SP9, THY1, IGHV3-9, ELP1, CHRND, EDN1, SIRT1, TNFSF10, ABCG2, SEMA3A, CCL4, PTPN3,
AHSG, TNFRSF13C, RNASEH2A, CCL13, IL33, PPIG, FAM167A, PAX7, GGT1, B4GALT7, TIMP3, TSHR, DDR2, INSR, APCS, MESP2, CALM2, HEBP1, GZMB, RALA, DDX20, ADA, OLIG3, POLG, CALM3,
LRP4, TTR, MBTPS1, MX1, MYH2, NOS3, TNFSF4, GSTM2, DES, HSPB1, TAFAZZIN, IGHV4-39, MMP12, IL21, TYK2, HLA-DMA, HBA1, FRAS1, ETFDH, HOXD13, PLAT, IL7R, TG, CLCN5, CHRNB1,
IGFBP5, PKLR, TNNT2, TYROBP, MTMR1, CREM, CYP3A4, APOB, ACTG1, MAF, CTSC, HRAS, CCR7, ADAMTS1, CD70, LITAF, CCL18, MBP, SH3TC2, IRAK1, HRH2, ITGA2, KIR3DL2, EFNB1, COL11A1,
CAPN2, TSKU, CXCL5, PKM, FLNB, ARID1B, CD226, LCA10, ACRV1, HMGA2, ACTB, OSCAR, CCL8, VCL, BTK, CHRNA4, SOX6, SFRP1, DNTT, HFE, GSTA4, TWNK, SIL1, CREB1, IL23A,
PARP1, JAK1, SERPINE1, BIN1, HNRNPA2B1, HNRNPA1, AFF3, PLA2G2A, DLX5, PXK, PPBP, GSTA3, DMWD, GSTA2, TRAPPC2, TRIM72, GSTA1, REL, TRPS1, IFNB1, MYOF, AQP4, ETS1, NDUFA5, HLA-DQA2,
COG2, TNFRSF12A, MUC1, PTPRC, S100G, ISCU, CEBPD, BMP1, DNASE1, PTGER4, IFNGR1, TNFRSF18, CXCR2, TARS1, CD83, ENO1, MSLNL, P2RX7, CST3, LCTL, IL31RA, LDB3, MICA, COLQ, PRKN,
MAPK3, MASP1, DYNLT1, EXTL2, AIRE, GJA1, C1QC, APOE, HDAC9, SFRP4, PGRMC1, C1QA, LAP3, TMPO, CLEC4C, WDR11, SERPINA2, HPX, PNPLA2, TNNT1, PHRF1, CDH11, HIF1A, IL7, F5,
PGAM2, PRPS1, SELENOS, MMP25, TARS2, SERPINA1, LARGE1, GSR, PDE4A, LSS, CFD, IL18BP, ADAMTS13, THBS1, NLRP1, GCM2, SERPINF2, CCL19, GET4, CFL2, PAPSS2, MYF6, IFIH1, TNFRSF21, CYP2C9,
ATIC, IRF7, KLRB1, PIP4K2C, MYBPC1, FOXO3, CA3, WNT1, HTR3A, SHH, TACR1, NDEL1, F9, CD247, MATR3, TRIM63, WNT16, SOX5, AMIGO2, SP1, CDC42, LYN, FLNA, FOXO1, SLC22A11,
CD58, UBTF, TLR8, CABIN1, FPR2, CCR3, HSPB7, NPPC, TRPV6, DYM, KHDRBS3, TRH, NR0B1, TGM4, MYH8, ADAM12, PGK1, EVC, CAV1, OMG, CAVIN1, HLA-DQB1, AGL, CASP9, TBCA,
ITIH4, TNFRSF6B, LMNB1, CD1C, KIF5A, FLT1, PPT1, BCL2L1, XYLT1, CDR2, CD59, ZNF469, MMP7, ANXA1, GEMIN6, CYP2D6, F7, SLC17A1, IL11, C5, UBE2L3, ADAMTS12, PGF, CXCR1, CIITA,
CYP2R1, PPARA, CYP2D7, KIR3DL1, FHL1, NFKB1, CKMT2, C1QB, COL7A1, REN, WNT10B, AMBP, ABCB1, SHOX, TREM1, SDC2, BSG, BMAL2, PDGFB, IGHV3-30, SULT2B1, CD1D, MAPT, FLNC, TNFRSF14,
MYRF, DNMT1, CX3CL1, IARS1, ADO, GSN, GIT2, COL18A1, PRPS1L1, RELA, SPTB, PRKCQ, HSP90AA1, SDC4, XPNPEP1, SERPINF1, KIR2DL3, DTNB, MBNL3, GEMIN5, CORT, EIF2AK3, HMOX1, KLKB1, STRAP,
LUM, TRPV5, SLC2A6, F2RL1, SLC39A13, BTNL2, GEMIN7, SCN8A, CXCL2, HSD11B1, MIR4315-2, MIR4315-1, MBL2, BMP5, AVP, NF1, PLS3, MNX1, FGF7, LFNG, ACP1, PON1, IKBKB, DUX4L9, LCT,
A1BG, LDLR, FSTL1, OMD, PLA2G4A, LPIN2, BANF1, HTRA1, HAS1, CX3CR1, DHCR7, PADI3, CYP21A2, MMP10, BAG3, RELB, SBF1, IL2RB, NT5E, ANK1, MEF2C, CARD8, LRCH1, CXCL11, YARS1,
LTBR, TMEM38B, AHR, CXCR4, EGR1, SMAD7, LPA, AMPH, RYR2, ADAMTS7, CENPC, CD244, SFTPD, CXCL16, FREM2, HLA-G, PER1, IRF1, IGHV4-34, GALNT3, ACP5, ITGB2, TNFAIP6, CENPS, MSX1,
OAT, CNR1, IL16, ZNF384, NMT1, OPRM1, CKB, CNTN1, HMGB2, PLA2G10, GALNS, MAPK9, CKMT1B, CKMT1A, BTLA, LGALS8, CLU, ACADVL, GATA3, SGCE, RUNX1, SNTA1, SP100, HAS2, BPGM,
PLOD3, ALX4, QDPR, LHB, ESAM, CYP24A1, F12, HAMP, H3-3B, H3-3A, STAT6, MAPK11, MMEL1, LPL, FRG2, KIR2DL1, KCNA4, OR4F29, AXIN2, KIR2DL2, MEGF10, OR10T2, PLEK, WAPL, TPMT,
KCNJ2, EIF6, SNX10, FOSL1, IGFBP2, CALD1, LTB4R, FGF9, SLC25A4, DHFR, KLK3, SYNE1, MAZ, H3-7, FKBP1A, MPIG6B, COG5, PTPN2, EPHA4, CD200, SLC34A1, H2AC11, CSK, BCAN, STIM1,
DPP4, MAP2K3, CR2, CD200R1, CFL1, BMPR1A, FGF8, PGAM1, SLC22A5, GTF2H2, MMD, KLHL27, TNFRSF25, DNAJB6, SCN3A, HSPA8, PSTPIP2, MRI1, APRT, JAG1, ADM, SCARB1, ITGAV, ANTXR2, RAC3,
RAP1A, UGDH, SSB, SCARB2, KIF1B, MATK, PF4, AIF1, RAC1, CLEC4A, KLK1, CD36, FREM1, TRPC1, RARRES2, SDF4, FGD4, RDH11, PGR, BBOX1, FUT4, DMP1, CFB, RAB4A, BCR,
ENPP2, SPG7, GNG8, WDFY4, ZBTB40, GGT2P, PER2, GGH, ARHGEF1, ORAI1, ACTN2, PPIA, GSK3B, G6PD, SOCS1, CCNF, BICD2, TXN, EVC2, SDC3, UBE2H, SLC11A1, LAMP3, POSTN, BPI,
IKBKG, RAG2, SUN1, LARS1, CTRL, LGALS3, TLR5, KDR, ANXA2, TNNI3, FPGS, ADGRE5, VIL1, MVK, TSC22D3, BDNF, EDA, ARHGDIA, GZMA, TIA1, CHAT, FAM20C, H2AC17, CCN1, GCG,
IL13, LEPR, ITGA5, EGR3, BSCL2, CCND1, GPR22, TES, HSH2D, WDFY2, GEMIN4, CD180, MCAM, AOC3, RAB23, KEL, S100A4, MYEF2, UBE2K, NDRG1, HSD11B2, TRIM24, LEF1, CCL7, CYBB,
CXCL6, ICAM2, SF3B4, FBXL20, LGALS1, CD28, BCO1, KRT86, AFF2, TYMP, PIDD1, MIR223, CD46, GFAP, MTMR14, GADD45B, SUMF2, KLF10, PTGDS, MATN4, NDUFS4, IGF2, MIA, SIGIRR, PRDX5,
ANGPT2, MYDGF, LIX1, TRDN, CD72, ICAM3, BCS1L, TCAP, PIK3CG, SYNM, CALB1, ACVR2B, PDYN, H2AC14, H2AC7, CRAT, DCD, CYP19A1, DYNC1H1, H2AZ2, KLRC1, CHI3L2, PDLIM3, IFIT1, H2AB2,
MACROH2A2, H2AB1, H2AC12, H2AJ, IRF3, IGFBP1, IGF1R, CBS, NCOA2, IRS1, GBE1, LY6E, MACROH2A1, B4GALT6, CPT2, CCDC34, IFI16, BMPR2, ZMPSTE24, IL6ST, WRN, MAPKAPK2, LMNB2, H2AC8, H2AC4,
XK, C4B, CRHR1, HES7, FCGRT, DCLK3, IDUA, ANKRD2, ANGPT1, RORC, FKBP14, COQ2, NME8, KLRK1, TMEM119, COMT, PIGA, IRAK4, BCL2, SH3BP2, LCN2, FGF10, BLTP3A, FICD, MAP1B,
TCF4, GAD2, TLR1, ABCC6, HNF4A, RECQL4, LY96, EXTL1, FCN3, LAMP1, COL12A1, CFI, TAP1, SLC19A1, GHRH, CMA1, IKBKE, PADI1, NGFR, LMBR1, FYN, USP6, CHAD, PTER, MCF2L,
S1PR1, CHPF, PNP, MYOZ1, MAG, DUS4L, TPO, SRR, RPS6KB1, CACNB4, FURIN, GORAB, DEK, LARGE2, MME, TGM2, IRF6, MTMR3, SLMAP, ATG5, MGAT5, ICOSLG, OLR1, MASP2, SUMO4,
SOD1, SETD1A, TADA1, ACKR1, KREMEN1, CYP2C8, CDKN2A, ENO2, IL4R, GRN, SMAD4, TAGAP, DCTN1, NOL3, BMP3, IFNAR2, F2R, SERPING1, MARK2, ITGB1, CNTF, COX10, LAIR2, AIM2, XBP1,
XYLT2, HSF4, FUS, SPHK1, EPO, TNFRSF13B, MFN1, PTCH1, CELF2, RAG1, MTX1, SERF1A, SERF1B, CARMIL1, PSMB8, LGALS9, AGFG2, OGN, TMEM11, ADAMTS14, APP, MECOM, ISG15, TRADD, PCLAF,
SMAD5, TRPC3, VPREB1, DPP7, CISH, CNR2, ECEL1, GEMIN8, MED12, PRDM5, KLF12, TCHH, XIAP, FADD, HDAC1, LY9, CHIT1, SECISBP2, GHR, SRSF1, SNTB1, MN1, MYH4, LDHA, HSPA5,
ELAVL2, SLC17A3, KCNE3, EIF4EBP1, ICOS, ADAM15, TRAF2, SP6, KLRD1, SMURF1, GATM, RAC2, ADRB2, BMP2K, SOX10, SPEG, CHST14, TFAM, WWP1, GSTM1, FCN1, MITF, INF2, PLAA, IL22RA1,
AHNAK, NAT2, ARHGEF3, ADAMTS9, PTS, SH2D1A, IL10RA, DSPP, TAPBP, OAS1, MTR, CFH, PTGIR, ERAP2, DIO2, IL5, KBTBD13, DLL1, PDE5A, ADCY2, ANKLE2, VIPR1, SIRPA, PTMS, CHST2,
ADORA3, JUND, PRR20C, PRR20E, CEBPB, MYL1, FAM3C, ATF2, GFPT1, ATF4, CTSA, ADAM8, WNT5A, THSD7A, SHC2, NT5C1A, CANX, ID1, MECP2, WLS, CYP2C19, AVPR2, SLC25A32, IL17RC, CXCL3,
CYP4V2, PROM1, SLAMF1, HOPX, FAM120A, SLC7A7, SNTB2, PIKFYVE, OAS2, PSORS1C1, IL34, NDUFS7, FRG2B, IRAK3, GAS6, CRPPA, PRELP, ZPR1, CHST11, IL1R2, CXCR6, IL17RA, NARS1, DNAJB1, CDKN1A,
KAT5, PAX3, SLC2A10, SLC15A4, GREM2, CHRNG, LAIR1, H2BC5, H2BC9, XDH, HIVEP3, RNF112, PRR20A, GDF7, CDA, GAN, HLA-DPA1, NR1I2, AICDA, DDX19B, IAPP, MMP16, MMP19, CHRD, SLC16A9,
TOP3A, FBL, NOTCH2, TP63, CD52, PLD4, TBCE, MCM8, AFP, SYVN1, VTCN1, PLS1, THPO, TIMP4, DMRTA1, LILRP1, NOTCH2NLA, B3GALNT2, IFNAR1, CEACAM8, ALG1, ADAMTS16, ITGB3, H2BC7, H2BC4,
HSPA1L, LBR, GPX3, CCL3L1, COL5A3, VAT1, PRSS21, PLEKHO1, VAC14, XIRP2, HACD1, CD3E, ATP2A2, TPH1, AMELY, KRT36, NOS1, ADAM10, BCL2L11, ROR2, PDGFRB, GH1, SACS, FABP4, HEY1,
LRP2, PUS1, TARDBP, SPHK2, DSG3, IL27RA, EXTL3, CD7, AAAS, ANPEP, PITX1, CLEC16A, CSF3, MYH1, WNT7A, BECN1, TGFBI, GPR162, OR10K2, RNASE1, GRIN2A, SAMHD1, MOG, EPSTI1, TYMS,
SLC7A11, NDUFB9, PER3, NLRC4, TNFSF12, DGUOK, PLN, FBXO40, DNASE2, HYLS1, MYOM2, CYP1A2, BLNK, SLC17A5, NCR3, STEAP4, SFRP2, POLR3D, PTN, SOX1, HACL2, B3GAT3, OASL, YARS2, TNPO3,
CMKLR1, DAXX, ADAD1, WIF1, ABHD5, ETS2, ADAMTS15, H2BC26, IL20RA, GMPPB, ELAVL1, GAST, BCL6, CCL4L1, CD47, ADIG, H2BC18, ASIC3, PPA1, MAP4, COL15A1
